Organism: Gallus gallus
Source: Gene Ontology annotations
Aspect: biological process
Evidence codes: IEA electronic annotation

Genes annotated directly (2):
- SLC29A1 (solute carrier family 29 member 1): involved in, IEA
- SLC29A3 (solute carrier family 29 member 3): involved in, IEA

GO term: pyrimidine nucleobase transmembrane transport
The process in which pyrimidine is transported across a membrane.
Identifier: GO:1904082
Parent terms: is a pyrimidine nucleobase transport; is a pyrimidine-containing compound transmembrane transport
Child terms with annotated genes: uracil transmembrane transport (2)
